Organism: Homo sapiens
Source: Harmonizome dataset Pathway Commons Protein-Protein Interactions
Set type: interacting protein
Association: protein-protein associations from low-throughput or high-throughput protein-protein interaction data
Measurement: association by data aggregation

Genes (77):
- A1BG (alpha-1-B glycoprotein)
- A2M (alpha-2-macroglobulin)
- ABL1 (ABL proto-oncogene 1, non-receptor tyrosine kinase)
- AHSG (alpha 2-HS glycoprotein)
- ALB (albumin)
- AMBP (alpha-1-microglobulin/bikunin precursor)
- APCS (amyloid P component, serum)
- APOA1 (apolipoprotein A1)
- APOA2 (apolipoprotein A2)
- APOA4 (apolipoprotein A4)
- APOC1 (apolipoprotein C1)
- APOC2 (apolipoprotein C2)
- APOC3 (apolipoprotein C3)
- APOE (apolipoprotein E)
- APOM (apolipoprotein M)
- ASPM (assembly factor for spindle microtubules)
- C1R (complement C1r)
- C1S (complement C1s)
- C3 (complement C3)
- C4A (complement C4A (Chido/Rodgers blood group))
- C4BPA (complement component 4 binding protein alpha)
- C4BPB (complement component 4 binding protein beta)
- C5 (complement C5)
- C9 (complement C9)
- CD5L (CD5 molecule like)
- CFB (complement factor B)
- CFH (complement factor H)
- CLU (clusterin)
- COL6A6 (collagen type VI alpha 6 chain)
- CP (ceruloplasmin)
- DNA2 (DNA replication helicase/nuclease 2)
- DUOX1 (dual oxidase 1)
- EPYC (epiphycan)
- F2 (coagulation factor II, thrombin)
- FGA (fibrinogen alpha chain)
- FGB (fibrinogen beta chain)
- FGG (fibrinogen gamma chain)
- FN1 (fibronectin 1)
- FYN (FYN proto-oncogene, Src family tyrosine kinase)
- GC (GC vitamin D binding protein)
- GCC2 (GRIP and coiled-coil domain containing 2)
- GRB2 (growth factor receptor bound protein 2)
- HP (haptoglobin)
- HPR (haptoglobin-related protein)
- HRG (histidine rich glycoprotein)
- IGFALS (insulin like growth factor binding protein acid labile subunit)
- IGHG2 (immunoglobulin heavy constant gamma 2 (G2m marker))
- IGLC2 (immunoglobulin lambda constant 2)
- IGLL5 (immunoglobulin lambda like polypeptide 5)
- ITIH1 (inter-alpha-trypsin inhibitor heavy chain 1)
- ITIH2 (inter-alpha-trypsin inhibitor heavy chain 2)
- ITIH4 (inter-alpha-trypsin inhibitor heavy chain 4)
- KIAA0753 (KIAA0753)
- KIRREL1 (kirre like nephrin family adhesion molecule 1)
- KLC1 (kinesin light chain 1)
- KNG1 (kininogen 1)
- LBP (lipopolysaccharide binding protein)
- LUM (lumican)
- NCK1 (NCK adaptor protein 1)
- OGA (O-GlcNAcase)
- OPTN (optineurin)
- ORM2 (orosomucoid 2)
- PLG (plasminogen)
- PON1 (paraoxonase 1)
- PON3 (paraoxonase 3)
- PROS1 (protein S)
- SAA2 (serum amyloid A2)
- SAA4 (serum amyloid A4, constitutive)
- SART3 (spliceosome associated factor 3, U4/U6 recycling protein)
- SERPINA1 (serpin family A member 1)
- SERPIND1 (serpin family D member 1)
- SHBG (sex hormone binding globulin)
- SPTLC2 (serine palmitoyltransferase long chain base subunit 2)
- TRIM33 (tripartite motif containing 33)
- TTR (transthyretin)
- UBE2L3 (ubiquitin conjugating enzyme E2 L3)
- VTN (vitronectin)

Gene set: C6
complement component 6. This gene encodes a component of the complement cascade. The encoded protein is part of the membrane attack complex that can be incorporated into the cell membrane and cause cell lysis. Mutations in this gene are associated with complement component-6 deficiency. Transcript variants encoding the same protein have been described.[provided by RefSeq, Nov 2012] (NCBI Entrez Gene Database, 729)
Link: http://www.ncbi.nlm.nih.gov/gene/729
